# toll-like receptor 8 signaling pathway

Organism: Sus scrofa
Source: Gene Ontology annotations
Aspect: biological process
Evidence codes: IEA electronic annotation; ISS sequence or structural similarity

The series of molecular signals initiated by a ligand binding to the endolysosomal toll-like receptor 8.

Genes annotated directly (3):
- MYD88 (MYD88 innate immune signal transduction adaptor): involved in, IEA; ISS
- TLR7 (toll like receptor 7): involved in, IEA
- TLR8 (toll like receptor 8): involved in, IEA

Identifier: GO:0034158
Synonyms: TLR8 signaling pathway; toll-like receptor 8 signalling pathway
Parent terms: is a endolysosomal toll-like receptor signaling pathway
